HOXD3 (homeobox D3)
Homo sapiens, ChEA3, ARCHS4 co-expression library

Content: the 300 genes whose expression follows the factor's most closely across public RNA-seq samples

Co-expressed genes (300):
HOXD4, HOXB5, HOXB1, HOXC4, HOXB3, HOXD9, HOXD8, PCDHGA7, HOXC5, TMEM132E, HOXA5, HOXD10, HOXB8, UQCRBP2, HOXD11, HOXC10, HOXB6, HOXA4, HOXA3, ONECUT2, P2RX3, SLC5A7, PAX2, PRPH, HOXB4,
NEFL, KLHL13, RBP1, CRACD, KRT18P7, CRISP1, RBFOX2, MEOX2, CRMP1, PTPRS, PHOX2B, HOXB9, WFDC9, DEFB129, CELF3, HOXC6, HOXA1, SLIT3, ELSPBP1, DCHS1, LAMP5, TUBB3, KIF26A, SPATA19, LBX1,
SPINT4, ZNF503, ADAM7, EDDM3B, HMGB1P46, XKR7, DEFB126, DPYSL3, MYH15, LHX4, CELSR3, SNCG, HOXD12, DPYSL5, HOXA2, DKK2, MARCKSL1, PLXNA4, PCBP4, PATE1, MAB21L2, HOXA6, CDH24, PRRC2B, DLC1,
DYNC1H1, ELAVL2, ZNF79, PHOX2A, GPRIN1, CNTFR, IGLON5, HOXA10, DEFB110, DBN1, EBF3, LRRC75B, MAPK4, PODXL2, PEX5, PATE3, L1CAM, HAND2, CSNK1E, CICP14, HOXB7, ECEL1, GLRA2, PLXNA2, B4GALNT4,
LCN8, NCAM1, HOXA7, PDZRN3, ETNK2, SPTAN1, KCNIP4, XPR1, POLDIP2, HOXD13, PDZK1, PTOV1, NPHS2, INA, ANKRD13B, HSPA12A, MEIS3, DEFB106B, KIDINS220, FAM168A, ZNHIT1P1, GRIK3, ID3, RCOR2, CLSTN2,
SMARCA4, MEIS2, TMTC2, CDKN2A, FZD1, TBC1D16, RAB9B, SLC18A3, SAMD11, RAI1, CACNA1H, ADAMTSL1, SPSB4, SELENON, KREMEN2, TRIO, SLC12A1, ARC, CDK16, MRPS2, PLCG1, TWIST1, ELAVL4, AQP2, SHOX2,
HOXA11, RPS27P12, HOXB2, ZNF423, NLGN2, HMX1, RGS5, RHBDL3, ADGRL2, SCARF2, GPSM1, DCX, CDH16, SLIT2, PHKG1, ZNF704, GFRA1, PTMS, AKAP6, PTK7, TUBB2B, CHL1, PHF21B, ZNF703, PCBP2,
HOXC11, PTGER3, MNX1, MEX3B, DDR2, ARHGAP35, GTF2I, SLC44A5, CAMSAP2, PTCH1, MADCAM1, METTL1, PRRT4, LAMA4, EDDM3A, NGRN, SCRT2, FBXL19, SHD, NR2F2, GAPDHS, PCDHGA11, NREP, PCOLCE, ADGRL3,
ACOT7, PTH1R, TLX2, DPYSL4, CLCNKB, NID1, NEFM, TRIM47, TLN2, NPR2, DEFB132, RERE, CHD4, ZNF629, FOXC1, PLXNA1, CCDC188, RBM22P4, MTCL2, GOLGA2P7, VSX2, SACK1A, SCN3A, TSPAN31, NEO1,
NEURL4, HOXA9, KIRREL1, PRDM13, MACROH2A2, MFAP3, ADCY8, PLPPR3, LZTS2, AFAP1, ZNF358, SIX1, TSFM, ZMIZ1, LCP1, EFEMP2, PCDHGB1, MEGF8, ZNF664, AMOTL1, LRP3, FKBP10, CHAT, MTA1, LAPTM5,
CAD, MAST2, ZNF205, DEFB127, LDAH, HCLS1, DIPK1B, SCARA3, LAMB1, TNPO2, KDM1A, ADGRA2, CD53, SPN, RANBP1, FAM171A2, RPL12P37, FIGNL2, PTPN6, CYS1, RHEB, YIF1A, PTK2B, LRP2, MYT1,
NXPH2, CLTA, ATN1, PSD4, NKX6-1, HOXC9, IKZF1, CRABP2, MXRA7, CSPG4P10, CSPG4P11, SHC2, CEP170, DOCK2, ARHGEF25, CAMSAP1, NR2F1, RAC2, ZNF608, EVC, PSD2, WIZ, KIF7, MAZ, FGD1
